SORAFENIB
Homo sapiens, Probes & Drugs

Targets (164):
- DDR1: biochemical pActivity 8.82
- MLNR: biochemical pActivity 5.55
- KMT2A: biochemical pActivity 5.5
- EPHB2: biochemical pActivity 5.72
- MAP4K4: biochemical pActivity 5.32
- DYRK3: biochemical pActivity 5.7
- ABL2: biochemical pActivity 5.54
- MAPK13: biochemical pActivity 5.18
- RORC: biochemical pActivity 4.97
- HTR1A: biochemical pActivity 5.93
- BLK: biochemical pActivity 6.1
- CDKL2: biochemical pActivity 6.89
- TEK: biochemical pActivity 6.9
- MAPK12: biochemical pActivity 5.12
- MERTK: biochemical pActivity 5.44
- AXL (AXL receptor tyrosine kinase): biochemical pActivity 5.35
- MAOA: biochemical pActivity 5.08
- OPRK1: biochemical pActivity 4.64
- PDE6D: biochemical pActivity 5.91
- TNNI3K: binding agent; biochemical pActivity 6.55; cellular pActivity 6.6
- FLT3: inhibitor; biochemical pActivity 7.36; cellular pActivity 7.4
- CDK3: biochemical pActivity 5.42
- MAP2K5: biochemical pActivity 6.72
- LCK: biochemical pActivity 5.57
- ABCB11: biochemical pActivity 5.1
- MAP3K20: biochemical pActivity 8.2
- TGFBR2: biochemical pActivity 5.16
- CCNA2: biochemical pActivity 5.06
- LIMK2: biochemical pActivity 5.02
- FLT1: inhibitor; biochemical pActivity 7.51; cellular pActivity 7.75
- SLK (STE20 like kinase): biochemical pActivity 6.0
- ABCG2: cellular pActivity 5.51
- MAP3K7: biochemical pActivity 6.16; cellular pActivity 6.06
- MKNK1: biochemical pActivity 6.64
- HIPK4: biochemical pActivity 8.48
- MAP3K1: biochemical pActivity 5.42
- MAPK11: biochemical pActivity 6.64
- MAP4K5: biochemical pActivity 5.8
- RET: inhibitor; biochemical pActivity 7.9; cellular pActivity 6.9
- MET: biochemical pActivity 5.24
- HTR2B: biochemical pActivity 7.25; cellular pActivity 5.0
- EPHA3: biochemical pActivity 5.72
- RPS6KA6: biochemical pActivity 5.12
- MC3R (melanocortin 3 receptor): biochemical pActivity 4.63
- RIPK1: biochemical pActivity 5.82
- TAOK3 (TAO kinase 3): biochemical pActivity 5.57
- SRMS: biochemical pActivity 5.01
- LYN: biochemical pActivity 5.52
- MAPK9: biochemical pActivity 5.44
- BRAF: inhibitor; biochemical pActivity 7.66; cellular pActivity 6.46
- HTR6: biochemical pActivity 5.21
- PDLIM7: cellular pActivity 4.28
- CDPK1: biochemical pActivity 6.66
- FRK: biochemical pActivity 6.32
- TAOK1 (TAO kinase 1): biochemical pActivity 6.27
- MYO3B: biochemical pActivity 5.15
- GSK3B: biochemical pActivity 5.08
- MAP2K1 (mitogen-activated protein kinase kinase 1): cellular pActivity 5.48
- CDK2: biochemical pActivity 5.06
- MAP4K1: biochemical pActivity 5.32
- PLK2: biochemical pActivity 4.52
- DDR2: inhibitor; biochemical pActivity 8.0
- FGFR1: inhibitor; biochemical pActivity 6.24
- CA7: biochemical pActivity 5.09
- AURKB: biochemical pActivity 6.36
- HIPK2: biochemical pActivity 6.04
- CDK15: biochemical pActivity 5.54
- SRC: biochemical pActivity 6.41
- CDK19: inhibitor; biochemical pActivity 6.99
- MAPK3: biochemical pActivity 7.74
- INSR: biochemical pActivity 5.28
- PAX8: cellular pActivity 5.28
- HTR7: biochemical pActivity 5.15
- AURKA: biochemical pActivity 5.76; cellular pActivity 5.42
- NTSR1: biochemical pActivity 4.84
- JAK3: biochemical pActivity 5.14
- CDK17: biochemical pActivity 5.8
- MEN1: biochemical pActivity 5.5
- CA9: biochemical pActivity 5.09
- MAP3K19 (mitogen-activated protein kinase kinase kinase 19): biochemical pActivity 7.0
- CDKL3: biochemical pActivity 6.31
- EPHB1: biochemical pActivity 5.52
- NTRK1 (neurotrophic receptor tyrosine kinase 1): biochemical pActivity 5.32
- EPHA1: biochemical pActivity 5.51
- CDK14: biochemical pActivity 5.54
- MAPK14 (mitogen-activated protein kinase 14): biochemical pActivity 6.82; cellular pActivity 6.18
- EPHA8 (EPH receptor A8): biochemical pActivity 5.62
- CLK1: biochemical pActivity 5.12
- EPHB4: biochemical pActivity 5.75
- TIE1 (tyrosine kinase with immunoglobulin like and EGF like domains 1): biochemical pActivity 7.17
- EPHA7: biochemical pActivity 5.28
- MAPK15: biochemical pActivity 7.34
- AGTR1: biochemical pActivity 4.96
- STK36: biochemical pActivity 5.42
- TAOK2 (TAO kinase 2): biochemical pActivity 6.27
- CDK5: biochemical pActivity 5.14
- MINK1: biochemical pActivity 5.8
- MYLK3: biochemical pActivity 5.02
- TTK: biochemical pActivity 5.46
- RPS6KB1: biochemical pActivity 6.4
- CSF1R: biochemical pActivity 7.55; cellular pActivity 5.78
- STK10: biochemical pActivity 6.82
- RIPK2: biochemical pActivity 5.89; cellular pActivity 7.12
- EPHA4: biochemical pActivity 5.52
- MAPK1: biochemical pActivity 6.96
- TNK1: biochemical pActivity 5.64
- CCNC: biochemical pActivity 7.0
- ERBB2: biochemical pActivity 6.89; cellular pActivity 9.25
- TNIK: biochemical pActivity 5.1
- EPHB6: biochemical pActivity 6.62
- EPHA6: biochemical pActivity 6.43
- HTR2C: biochemical pActivity 6.38
- AURKC: biochemical pActivity 6.68
- EPHA2: biochemical pActivity 5.7
- LIMK1 (LIM domain kinase 1): biochemical pActivity 5.8
- HIPK1 (homeodomain interacting protein kinase 1): biochemical pActivity 5.96
- CYP19A1: biochemical pActivity 7.24
- HTR5A: biochemical pActivity 5.48
- NTRK2: biochemical pActivity 5.68
- ADORA3: biochemical pActivity 5.73
- EPHA5: biochemical pActivity 6.44
- FYN: biochemical pActivity 5.08
- CDK7: biochemical pActivity 6.85
- IRAK1: biochemical pActivity 5.1
- EPHX2: biochemical pActivity 7.92
- RUVBL2: biochemical pActivity 4.66
- CAMK2B: biochemical pActivity 5.4
- BCR: cellular pActivity 5.14
- CIT: biochemical pActivity 5.21
- TBXA2R: biochemical pActivity 4.79
- SLC6A3: biochemical pActivity 5.16
- CSK: biochemical pActivity 5.54
- SRPK1: biochemical pActivity 5.3
- ARAF: biochemical pActivity 8.15
- HIPK3: biochemical pActivity 6.41
- STK33 (serine/threonine kinase 33): biochemical pActivity 5.62
- NTRK3: biochemical pActivity 6.22
- FGFR3: biochemical pActivity 5.23
- CDK6: biochemical pActivity 6.89
- RIPK3: cellular pActivity 4.84
- EGFR: inhibitor; biochemical pActivity 6.96; cellular pActivity 7.24
- KDR: inhibitor; biochemical pActivity 7.05; cellular pActivity 7.22
- HCK: biochemical pActivity 5.07
- PDGFRA: biochemical pActivity 7.21
- MYLK2: biochemical pActivity 5.58
- PLK4: biochemical pActivity 5.35
- CDK8: inhibitor; biochemical pActivity 7.0; cellular pActivity 5.63
- HTR2A: biochemical pActivity 5.71
- NR1I2: biochemical pActivity 4.74
- FGFR2: biochemical pActivity 5.57
- ADRA1A: cellular pActivity 4.82
- FLT4: inhibitor; biochemical pActivity 7.57
- KIT (KIT proto-oncogene, receptor tyrosine kinase): inhibitor, antagonist; biochemical pActivity 7.17
- ADRB1: biochemical pActivity 4.55
- FGR: biochemical pActivity 5.11
- ABL1: biochemical pActivity 6.24
- PDGFRB (platelet derived growth factor receptor beta): inhibitor; biochemical pActivity 7.24; cellular pActivity 9.59
- MC4R: cellular pActivity 5.35
- PTGS2: biochemical pActivity 5.39
- MUSK: biochemical pActivity 6.89
- CSNK1A1: biochemical pActivity 6.6
- MKNK2: biochemical pActivity 6.74
- NLK: biochemical pActivity 6.19
- RAF1: inhibitor; biochemical pActivity 8.22; cellular pActivity 5.09; drug target
